bronchopulmonary dysplasia
Caenorhabditis elegans, Alliance of Genome Resources disease annotations

A lung disease that is characterized by underdeveloped lungs in newborns that can be easily irritated or inflamed after birth resulting in damage to the alveoli of the lungs and bronchi. Most newborns who develop BPD are born more than 10 weeks before their due dates, weigh less than 2 pounds at birth, and have breathing problems.

Identifier: DOID:11650
Synonyms: bronchopulmonary dysplasia of newborn; bronchopulmonary dysplasias; Chronic lung disease of prematurity; Neonatal chronic lung disease; neonatal chronic respiratory disease; perinatal bronchopulmonary dysplasia
Parent terms: is a Ventilator-Induced Lung Injury; is a Premature Infant Diseases
Evidence codes: IEA electronic annotation

Associated genes (36):
- ced-3 (Cell death protein 3 subunit p17): marker via orthology, IEA based on Casp3 (Rno), Casp8 (Rno)
- chil-11 (GH18 domain-containing protein): marker via orthology, IEA based on CHI3L1 (Hsa)
- chil-13 (GH18 domain-containing protein): marker via orthology, IEA based on CHI3L1 (Hsa)
- chil-15 (GH18 domain-containing protein): marker via orthology, IEA based on CHI3L1 (Hsa)
- chil-17 (GH18 domain-containing protein): marker via orthology, IEA based on CHI3L1 (Hsa)
- chil-18 (GH18 domain-containing protein): marker via orthology, IEA based on CHI3L1 (Hsa)
- chil-2 (GH18 domain-containing protein): marker via orthology, IEA based on CHI3L1 (Hsa)
- chil-23 (GH18 domain-containing protein): marker via orthology, IEA based on CHI3L1 (Hsa)
- chil-24 (GH18 domain-containing protein): marker via orthology, IEA based on CHI3L1 (Hsa)
- chil-8 (GH18 domain-containing protein): marker via orthology, IEA based on CHI3L1 (Hsa)
- cht-1 (putative endochitinase): marker via orthology, IEA based on CHI3L1 (Hsa)
- cnp-2 (Calcineurin-interacting protein 2): marker via orthology, IEA based on MUC1 (Hsa)
- csp-3 (Non-catalytic caspase homolog csp-3): marker via orthology, IEA based on Casp8 (Rno)
- ctl-1 (Catalase-2): implicated via orthology, IEA based on Cat (Rno)
- ctl-2 (Peroxisomal catalase 1): implicated via orthology, IEA based on Cat (Rno)
- ctl-3 (Catalase): implicated via orthology, IEA based on Cat (Rno)
- daf-12 (Nuclear hormone receptor HR3;Nuclear hormone receptor family member daf-12): implicated via orthology, IEA based on VDR (Hsa)
- dgn-1 (Dystroglycan 1): implicated via orthology, IEA based on DAG1 (Hsa)
- dgn-2 (Peptidase S72 domain-containing protein): implicated via orthology, IEA based on DAG1 (Hsa)
- F56A4.3 (GST N-terminal domain-containing protein): implicated via orthology, IEA based on GSTP1 (Hsa)
- F56A4.4 (GST N-terminal domain-containing protein): implicated via orthology, IEA based on GSTP1 (Hsa)
- gst-1 (Glutathione S-transferase P): implicated via orthology, IEA based on GSTP1 (Hsa)
- gst-10 (Glutathione S-transferase P 10;glutathione transferase): implicated via orthology, IEA based on GSTM1 (Hsa), GSTP1 (Hsa)
- gst-23 (Glutathione S-transferase): implicated via orthology, IEA based on GSTM1 (Hsa), GSTP1 (Hsa)
- gst-25 (Glutathione S-transferase): implicated via orthology, IEA based on GSTP1 (Hsa)
- gst-41 (glutathione transferase): implicated via orthology, IEA based on GSTP1 (Hsa)
- hif-1 (Hypoxia-inducible factor 1;PAS domain-containing protein): marker via orthology, IEA based on Epas1 (Rno), Hif1a (Rno)
- mif-1 (L-dopachrome isomerase): marker via orthology, IEA based on MIF (Hsa)
- nhr-48 (Nuclear hormone receptor family member nhr-48;Nuclear receptor domain-containing protein): implicated via orthology, IEA based on VDR (Hsa)
- srp-2 (Serpin domain-containing protein): marker via orthology, IEA based on SERPINE1 (Hsa)
- srp-8 (Serpin domain-containing protein): marker via orthology, IEA based on SERPINE1 (Hsa)
- ver-1 (Protein ver-1): implicated via orthology, IEA based on FLT1 (Hsa)
- ver-3 (Tyrosine-protein kinase receptor ver-3): implicated via orthology, IEA based on FLT1 (Hsa)
- ver-4 (Tyrosine-protein kinase receptor ver-4): implicated via orthology, IEA based on FLT1 (Hsa)
- Y45G12C.3 (GST N-terminal domain-containing protein): implicated via orthology, IEA based on GSTP1 (Hsa)
- Y46B2A.3 (Fibrinogen C-terminal domain-containing protein): marker via orthology, IEA based on MUC1 (Hsa)
